Organism: Homo sapiens
Source: Orphanet rare diseases and associated genes

Associated genes (1):
- COL7A1 (collagen type VII alpha 1 chain): disease-causing germline mutation(s) (loss of function)

Disease: Dystrophic epidermolysis bullosa pruriginosa
A rare dystrophic epidermolysis bullosa (DEB) characterized by generalized or localized skin lesions associated with severe, if not intractable, pruritus.
Identifier: ORPHA:89843
Parent terms: is a Dystrophic epidermolysis bullosa
